Gene list: Oligomenorrhea
Species: Homo sapiens
Database: Enrichr library DisGeNET
Set type: genes associated with a disease
Resource: https://www.disgenet.org

Genes (27):
- MKRN3-AS1 (MKRN3 antisense RNA 1)
- AIP (AHR interacting HSP90 co-chaperone)
- PLIN1 (perilipin 1)
- MSH5 (mutS homolog 5)
- SNRPN (small nuclear ribonucleoprotein polypeptide N)
- NPAP1 (nuclear pore associated protein 1)
- SNHG14 (small nucleolar RNA host gene 14)
- PWAR1 (Prader Willi/Angelman region RNA 1)
- PWRN1 (Prader-Willi region non-protein coding RNA 1)
- USP8 (ubiquitin specific peptidase 8)
- CIDEC (cell death inducing DFFA like effector c)
- NR3C1 (nuclear receptor subfamily 3 group C member 1)
- PPARG (peroxisome proliferator activated receptor gamma)
- AKT2 (AKT serine/threonine kinase 2)
- HERC2 (HECT and RLD domain containing E3 ubiquitin protein ligase 2)
- LIPE (lipase E, hormone sensitive type)
- SNORD116-1 (small nucleolar RNA, C/D box 116-1)
- SNORD115-1 (small nucleolar RNA, C/D box 115-1)
- MKRN3 (makorin ring finger protein 3)
- PPP1R3A (protein phosphatase 1 regulatory subunit 3A)
- CYP17A1 (cytochrome P450 family 17 subfamily A member 1)
- NDN (necdin, MAGE family member)
- MAGEL2 (MAGE family member L2)
- H6PD (hexose-6-phosphate dehydrogenase/glucose 1-dehydrogenase)
- ERCC6 (ERCC excision repair 6, chromatin remodeling factor)
- FSHB (follicle stimulating hormone subunit beta)
- PRLR (prolactin receptor)
